MYRF (myelin regulatory factor)
Homo sapiens, DoRothEA, low-confidence levels D and E

Confidence scale: A (highest, curated) to E (lowest, predicted from motifs or co-expression)

Confidence E, positive mode of regulation (288):
MAPK15 CLDN11 SUSD3 TGFA GPR143 CLDN1 CKMT1A CYB5R2 SMPDL3B TMPRSS3 MARCKSL1 PAQR4 ATAD3C DGKD ARAP2 GRIN2B SCN2A BICDL1 KRT8 NHERF4 TRIM17 ARHGAP39 TSPAN8 SH3GL3 TMEM63A
MYO1D SLC28A3 AP1S3 CLEC4M TTLL4 CDC42BPG EPS8L1 GOLT1A LRRTM1 VSIG2 CDH3 FA2H RAPGEF5 ARSL GRAMD2A CDC42EP1 MYH14 SMIM5 ERBB2 B4GALNT4 ANXA8L1 ITPR3 CRB3 DUOX2 MMP15
CACNA1D BEGAIN SACK1H HOOK1 DUOXA1 DSCAML1 ENTPD6 CARD10 CAPN5 RHPN2 DAPK2 MDK SYT4 F2RL1 GATA6 SLC4A4 ESYT3 BMP8B RNF39 FAM153B ESPN KCNK5 TMC5 PTPRZ1 SH2D3A
CHD3 CFB PLP1 APLP1 C3orf52 FMN2 AGRN USP43 PTPRH KLK11 NOL4L C19orf33 KRT7 CD83 KANK4 ADGRB1 KRT19 SPNS2 CLDN15 RAB11FIP4 CACNG4 TMEM132A GRB7 ITLN2 B4GALNT3
ANO7 RAB11FIP1 PFKFB2 ST6GALNAC5 LMTK1 BAIAP2L1 LXN NPHS1 ASPG LCNL1 HEG1 MAL2 BCAM RTKN CA13 SLC44A3 NBEAL2 DNAH14 ARHGEF5 DAPK1 OSBPL7 CGN RASEF RFLNA MSLN
RALGPS2 SLC26A9 RAP1GAP DSP GCNT1 POGK SNCA MT3 SACK1G FRMD5 PTK7 CNDP1 FAM167A VWA7 ELAPOR1 GPM6A EML4 RIPK4 MAPK4 RASSF7 TRAF4 CXADR AP1G2 PROB1 IGSF9
AMPD2 SEMA3B PRKCZ ARHGEF26 MMEL1 FAM107B NRG1 BNC1 SMPD3 DOCK5 TMC6 ERN1 USH1C ABHD12B INAVA GPRIN2 UGT8 MAL ATP10B TMEM151A DNAJC22 MLC1 FLRT3 PARD6B RRBP1
SLC9A1 NR2F1 INPP1 SDCBP2 ASPHD1 PTK6 DUOX1 DRC11 WWC1 HNF1B MROH1 MICALL2 CTXND1 FXYD3 CLDN18 RAB3IP EPS8L2 ANO9 COBL CEMIP TMC4 AKR7A3 DOK7 RAB17 RHOF
F11R RALGPS1 ROBO3 PITPNM1 CKMT1B FBXO2 B3GNT7 AKAP19 SNAI2 CARNS1 KCNK1 NTNG1 DOK4 SPINT1 LRRN4 NGEF ANKDD1A ITGB8 CALB2 SLC39A8 NOXA1 UPK3B ATP11A PLEKHG3 CDH1
CHD7 MNMIP1 ERBB3 KRT18 CDK18 LMNTD2 REC8 AFDN TMEM98 EPHA10 CMTM4 CNTN2 CNNM4 GALNT6 NCAM1 NHSL3 GAL3ST1 PTPRF PLEK2 MST1R LRP2 PDIA2 C2orf72 NCKAP5 GIPR
CA9 KCNAB3 PFKL PPFIBP2 KNDC1 SEMA4D PLLP ICOSLG PRXL2B FAM110C INF2 SLC7A4 FAAH2 SLCO1A2 ANXA8 CAV1 CAMK2N1 TMEM176B PLPP2 ZFYVE27 PRSS8 ABCA2 PLEKHG6 SHH ELMO3
MYO15B ARHGEF16 TMEM125 MRAS MYO5B GRK2 TRPV6 MISP DDR1 TVP23A PLEKHH1 EZR B3GNT3
